Organism: Rattus norvegicus
Source: miEAA, GO Annotations indirect mature

microRNAs (1):
rno-miR-378a-3p

microRNA set: cortical cytoskeleton (GO:0030863)
